Acyl-CoA N-acyltransferase
Homo sapiens, Harmonizome dataset InterPro Predicted Protein Domain Annotations

Link: https://www.ebi.ac.uk/interpro/entry/IPR016181
Set type: protein domain
Association: protein-protein domain associations by sequence similarity to domain signatures
Measurement: association by computational motif search

Genes (45):
- AANAT (aralkylamine N-acetyltransferase)
- ASPNAT (aspartate N-acetyltransferase)
- ATAT1 (alpha tubulin acetyltransferase 1)
- ATE1 (arginyltransferase 1)
- CFAP61 (cilia and flagella associated protein 61)
- ELP3 (elongator acetyltransferase complex subunit 3)
- GLYAT (glycine-N-acyltransferase)
- GLYATL1 (glycine-N-acyltransferase like 1)
- GLYATL2 (glycine-N-acyltransferase like 2)
- GLYATL3 (glycine-N-acyltransferase like 3)
- GNPNAT1 (glucosamine-phosphate N-acetyltransferase 1)
- HAT1 (histone acetyltransferase 1)
- KAT14 (lysine acetyltransferase 14)
- KAT2A (lysine acetyltransferase 2A)
- KAT2B (lysine acetyltransferase 2B)
- KAT5 (lysine acetyltransferase 5)
- KAT6A (lysine acetyltransferase 6A)
- KAT6B (lysine acetyltransferase 6B)
- KAT7 (lysine acetyltransferase 7)
- KAT8 (lysine acetyltransferase 8)
- NAA10 (N-alpha-acetyltransferase 10, NatA catalytic subunit)
- NAA11 (N-alpha-acetyltransferase 11, NatA catalytic subunit)
- NAA20 (N-alpha-acetyltransferase 20, NatB catalytic subunit)
- NAA30 (N-alpha-acetyltransferase 30, NatC catalytic subunit)
- NAA40 (N-alpha-acetyltransferase 40, NatD catalytic subunit)
- NAA50 (N-alpha-acetyltransferase 50, NatE catalytic subunit)
- NAA60 (N-alpha-acetyltransferase 60, NatF catalytic subunit)
- NAA80 (N-alpha-acetyltransferase 80, NatH catalytic subunit)
- NAGS (N-acetylglutamate synthase)
- NAT10 (N-acetyltransferase 10)
- NAT14 (N-acetyltransferase 14 (putative))
- NAT16 (N-acetyltransferase 16 (putative))
- NAT8 (N-acetyltransferase 8 (putative))
- NAT8B (N-acetyltransferase 8B (putative, gene/pseudogene))
- NAT9 (N-acetyltransferase 9)
- NATD1 (N-acetyltransferase domain containing 1)
- NMT1 (N-myristoyltransferase 1)
- NMT2 (N-myristoyltransferase 2)
- OAZ1 (ornithine decarboxylase antizyme 1)
- OAZ2 (ornithine decarboxylase antizyme 2)
- OAZ3 (ornithine decarboxylase antizyme 3)
- OGA (O-GlcNAcase)
- SAT1 (spermidine/spermine N1-acetyltransferase 1)
- SAT2 (spermidine/spermine N1-acetyltransferase family member 2)
- SATL1 (spermidine/spermine N1-acetyl transferase like 1)
